Conjunctival hamartoma (HP:0100780)
Homo sapiens, Enrichr library Human Phenotype Ontology

Set type: genes associated with a phenotype
Resource: http://www.human-phenotype-ontology.org/

Genes (9):
- SDHC (succinate dehydrogenase complex subunit C)
- SDHD (succinate dehydrogenase complex subunit D)
- PIK3CA (phosphatidylinositol-4,5-bisphosphate 3-kinase catalytic subunit alpha)
- PTEN (phosphatase and tensin homolog)
- AKT1 (AKT serine/threonine kinase 1)
- KLLN (killin, p53 regulated DNA replication inhibitor)
- KRT1 (keratin 1)
- SDHB (succinate dehydrogenase complex iron sulfur subunit B)
- KRT10 (keratin 10)
